Curated Gene Ontology annotations of one organism
Evidence codes: ISS sequence or structural similarity

mesenchyme migration (biological process, GO:0090131)
- alpha-actin-2a (Skeletal alpha-actin type-2a): involved in, ISS

positive regulation of gene expression (biological process, GO:0010628)
- alpha-actin-2a: involved in, ISS (has input UniProtKB:E1C3A6)

cell body (cellular component, GO:0044297)
- alpha-actin-2a: located in, ISS (part of mesenchymal stem cell)

cytoplasm (cellular component, GO:0005737)
- alpha-actin-2a: located in, ISS (part of mesenchymal stem cell)

filopodium (cellular component, GO:0030175)
- alpha-actin-2a: located in, ISS (part of mesenchymal stem cell)

lamellipodium (cellular component, GO:0030027)
- alpha-actin-2a: located in, ISS (part of mesenchymal stem cell)

Organism: Coryphaenoides yaquinae
